Gene set: semg2
Organism: Homo sapiens
Source: Harmonizome dataset GeneRIF Biological Term Annotations
Set type: biological term
Association: gene-biological term associations from literature-supported statements describing functions of genes
Measurement: association by literature curation
semenogelin II. The secreted protein encoded by this gene is involved in the formation of a gel matrix that encases ejaculated spermatozoa. Proteolysis by the prostate-specific antigen (PSA) breaks down the gel matrix and allows the spermatozoa to move more freely. The encoded protein is found in lesser abundance than a similar semenogelin protein. An antibacterial activity has been found for a antimicrobial peptide isolated from this protein. The genes encoding these two semenogelin proteins are found in a cluster on chromosome 20. [provided by RefSeq, Jan 2015] (NCBI Entrez Gene Database, 6407)

Genes (2):
- SEMG2 (semenogelin 2)
- SEMG1 (semenogelin 1)
